Organism: Mus musculus
Source: miEAA, GO Annotations indirect mature

microRNAs (1):
- mmu-miR-30e-5p

microRNA set: branched-chain amino acid:sodium symporter activity (GO:0015657)
